Organism: Mus musculus
Source: Gene Ontology annotations
Aspect: biological process
Evidence codes: TAS traceable author statement

Genes annotated directly (3):
- Tgfbr3 (transforming growth factor, beta receptor III): involved in, TAS PMID:20299672
- Gja1 (gap junction protein, alpha 1): involved in, TAS PMID:20299672
- Vangl2 (VANGL planar cell polarity 2): involved in, TAS PMID:20299672

GO term: epicardial cell to mesenchymal cell transition
A transition where an epicardial cell loses apical/basolateral polarity, severs intercellular adhesive junctions, degrades basement membrane components and becomes a migratory mesenchymal cell. The epicardium is a part of the pericardium.
Identifier: GO:0003347
Parent terms: is a epithelial to mesenchymal transition
